Nonsyndromic Sensorineural Hearing Loss
Homo sapiens, Rat Genome Database disease ontology annotations

Identifier: DOID:9007966
Synonyms: NON-SYNDROMIC HEREDITARY HEARING IMPAIRMENT; nonsyndromic hereditary hearing impairment
Parent terms: is a sensorineural hearing loss
Child terms with annotated genes: mitochondrial nonsyndromic sensorineural deafness (3)
Evidence codes: IAGP association of genotype and phenotype

Genes annotated directly (14):
- GJA1 (gap junction protein alpha 1): IAGP PMID:11741837
- GJB2 (gap junction protein beta 2): IAGP PMID:10633133; IAGP PMID:20022641; IAGP PMID:21227513; 7 more
- GJB3 (gap junction protein beta 3): IAGP PMID:19050930; IAGP PMID:9843210
- GJB6 (gap junction protein beta 6): IAGP PMID:20022641; IAGP PMID:23554706; IAGP PMID:23668481
- MYH9 (myosin heavy chain 9): IAGP PMID:11023810
- MYO3A (myosin IIIA): IAGP from ClinVar PMID:25741868
- OTOA (otoancorin): IAGP from ClinVar PMID:25741868
- PCDH15 (protocadherin related 15): IAGP from ClinVar PMID:23804846
- PNPT1 (polyribonucleotide nucleotidyltransferase 1): IAGP PMID:23084290
- PRPS1 (phosphoribosyl pyrophosphate synthetase 1): IAGP from ClinVar PMID:25182139
- SLC26A5 (solute carrier family 26 member 5): IAGP PMID:23554706
- STRC (stereocilin): IAGP from ClinVar PMID:25741868
- TMTC2 (transmembrane O-mannosyltransferase targeting cadherins 2): susceptibility, IAGP PMID:27311106
- USH1G (USH1 protein network component sans): IAGP from ClinVar PMID:28492532

Shown not to apply (2):
- GJB3 : no association, IAGP PMID:15276679
- GJB6 : no association, IAGP PMID:21227513; IAGP PMID:22186156

Further genes annotated to more specific terms (3):
- MT-RNR1 (mitochondrially encoded 12S RNA)
- MT-TS1 (mitochondrially encoded tRNA serine 1 (UCN))
- MT-TH (mitochondrially encoded tRNA histidine)
